sphingosine kinase activity
Macaca mulatta, Gene Ontology annotations

Catalysis of the reaction: a sphingoid base + ATP = a sphingoid 1-phosphate + ADP + H+.

Identifier: GO:0008481
Parent terms: is a lipid kinase activity; is a phosphotransferase activity, alcohol group as acceptor
Aspect: molecular function
Evidence codes: IBA biological aspect of ancestor; IEA electronic annotation

Genes annotated directly (2):
- SPHK1 (sphingosine kinase 1): enables, IBA; IEA
- SPHK2 (sphingosine kinase 2): enables, IEA; IBA
